# BICR16

Organism: Homo sapiens
Source: Harmonizome dataset CCLE Cell Line Gene Expression Profiles
Set type: cell line
Association: gene-cell line associations by differential expression of gene across cell lines
Measurement: gene expression by microarray

cell line derived from upper_aerodigestive_tract (Cancer Cell Line Encyclopedia)

High expression (284):
KRT31, ALOXE3, SCRN2, RAB40A, MRPL10, CCT8L2, ATL3, KRT6A, SPRR4, ZNF474, TGM4, ZNF436-AS1, GADD45A, GH2, SPRR2G, SPINK7, PELO, PER1, LOC100506325, PNPO, SPRR1B, SNHG10, LOC100505841, SPRR1A, SMCP,
KRT16, APOBEC3A, DDX24, LYLDT1, IGFL1, KRT72, KRT5, CHRNB3, TSC22D3, GOLGA2, CCNK, SERPINB5, ZER1, ODF2, NFE2L1, LOC283914, LOC440173, SPSB1, ALOX12B, CTU2, UVRAG-DT, KRTDAP, GRID2, CIMIP4, KRT24,
COA8, IFI27L1, GLI4, STYXL1, PSD2, SCD5, SETD3, CXCL13, GALNS, BEST2, SLC22A12, GOSR2, LOC253044, FHIP1A, PPP4R4, C17orf75, SPRR2A, SMURF1, CRNN, S100A7A, SULT1E1, LTBR, HCG9, IFI27L2, PROP1,
SWI5, SRD5A1, DUOXA1, CCDC116, LYNX1, SUGT1P1, NDUFS4, RASL11B, TREM2, CNFN, LOC284788, PRSS54, COQ4, CYP4B1, GARIN2, KRT14, SLURP1, A2ML1, OR7A5, CADM3, TMEM231, KYAT1, TCEAL4, MPV17L2, CLDND2,
KLK7, CINP, IFNA21, NTMT1, TXNL4B, NIPAL4, DOLK, SCNN1G, TENT5B, TTLL11, ADSS1, NUDT22, CLTB, SMCO3, MRPS15, WDR87, SERPINB7, DOLPP1, SBSN, IRF6, LOC339666, LOC100506314, S100A8, SERPINB13, GOLGA5,
CPLANE2, CRYGN, SULT1B1, KRT17, COX8C, LCE3D, KCNJ9, PDLIM4, NLGN2, FUT2BP, KRT6B, IL20RB, BICD2, FOXN1, CIMAP1A, TLR2, C10orf53, TMEM256, DAB2IP, KLHL7, DYRK4, SPACDR, RABEPK, AFAP1L1, TEX44,
KRT34, ADRA2B, CDH3, PCAT6, ANKRD53, HSF2BP, WFDC12, S100A12, DNAJC27-AS1, NKX6-1, SOX15, MLF2, TCEAL1, DNAJB8-AS1, SPOUT1, TGM1, GLRX5, CTSC, SPRR2C, MC3R, ARHGEF37, FEM1B, LINC00307, YIF1A, GBP6,
FGF16, TOM1L2, IL33R, MNMIP1, CFAP73, PKP1, FAHD2A, B4GALNT3, ZDHHC12, SUGCT, MT1X, DUSP11, PNLIPRP3, SPATA31F2P, PLCXD2, TTBK2, NR1D1, SESN3, CWH43, DSC3, MAOA, C12orf60, TRAPPC2L, TEX35, RPL13,
GKN1, HTR6, PI3, TCP11L1, SPINK6, KRT33B, TP53AIP1, LOC100505710, CFAP251, TRUB2, SACK1C, C3orf38, ITPK1, LOC100507291, LOC100131655, LOC100630918, PLD5, SERPINB2, CASTOR1, RNF181, PGLYRP4, BUD31, YBX3, C1orf74, RTP3,
CAPNS2, ICAM5, ALOX15B, UBQLN1, TBX10, NGB, IL17A, KRT6C, PRDM11, KRT1, IGLV3-25, WFDC5, FTH1, DUOX1, TG, SPRR3, PCYOX1L, IL36G, TSSK2, TAF6, OVOL1, THBD, CKS2, ASB6, CNGB3,
LY6G6C, LOC100507316, TOR1A, PROCA1, TOR1B, KLHL36, SCYL1, SLAMF8, MOCS2, CABP5, PHLDB3, SPATA33, TMEM134, CIDEA, HOXC13, MED27, BBLN, AK8, CEP170B, IRGM, ECM2, KRTAP2-1, CIZ1, ATP12A, KRT13,
MAN1B1, FAM3A, ZP4, SERPINB10, CXCL14, ZAR1, ACSM5, HES2, GADD45B

Low expression (388):
RABGEF1 PRP4K PSMA3-AS1 TAF1B BPTF LSM14A ATM ZBTB44 CRNKL1 TYW1 AP3M1 LUC7L2 BIRC6 TPP2 DDX1 DDX5 EPC2 SEPHS1 RANBP2 THOC2 TRMT10A TRPM7 ZNF37BP NOL10 ANKRD10
SPAST RAB11FIP2 UPRT NBAS DDX3Y PTCD3 EIF1AX HS2ST1 SMARCAD1 BAZ1B POP1 CCP110 GFM1 KIAA0232 CCDC66 CREB1 ELF2 BTAF1 SMARCE1 KIDINS220 ING3 GCC2 COX20 PCNP HNRNPA3
RAP2C SENP6 CPSF3 DYNC2I1 TPR ZBTB1 RUNDC1 CHRDL1 PRPF40A ZNF248 CDC73 SPHAR SLC30A6 VN1R5 TXLNG ARGLU1 NR2C2 PAXBP1 C6orf120 SUPT7L ABHD13 ELOC HNRNPU SOS1 ASH1L
YTHDC2 SPCS2 GNA13 MYSM1 RAPGEF6 RIF1 VEZF1 SMU1 APPBP2 IREB2 SLC25A14 MICU2 GXYLT1 FAM76B NUDT13 METTL9 EXOC6 FAM13B RBBP4 VPS13C SYNCRIP IGIP TUBGCP3 TGFBRAP1 DMXL1
EIF4EBP2 PABIR2 MFSD8 BAZ1A HMGN3 DPH3 SLC25A20 MED13 CUL3 SLTM DFFB TTC3 PUM2 CHURC1 CCNL2 DDX42 CRYZL1 USP9X CRYGS KLHDC8A PAXIP1 RBPJ SPOPL PDCL2 SREK1IP1
SMC6 ZDHHC6 RBM8A EEF1A1 CASP8AP2 TMEM248 PCM1 COIL ZNF92 HMGB1 DNA2 HEATR3 HNRNPDL VMA21 ZNF621 SRSF6 SMARCA5 LUC7L3 KRT35 TRIM33 DPY19L3 RBMX RAB4A ZNF146 SOCS4
CCDC93 ANKRD13C ZNF587B MATR3 ZNF33A VPS36 CDC16 TMEM167A IFT88 TOP2B DNAJC7 SHPRH PTP4A2 ZNF767P MGC27345 ZNF561 HNRNPC PWWP2A XRCC5 HEATR5B ASB1 MAP3K2 RNF2 BCLAF1 PAIP2
ODAM PMS1 RBM45 LINC00342 SIKE1 LOC100506302 ZDHHC17 XIAP BRIP1 SBNO1 PARG TM7SF3 EDEM3 SRSF1 SRSF11 CLN3 CAPZA2 RANBP6 MIR4453HG CIPC MPHOSPH8 BACH1 C11orf58 ZNF292 PHIP
TRMT13 SCMH1 LINC02905 JMJD1C SLC4A2 DCAF8 STAU2 TASOR TCEAL8 ARPP19 LCLAT1 LMBR1 STRN PAFAH1B1 ZNF180 LAMTOR3 CEP135 DAZL CCNT2 PIKFYVE ERI1 FIG4 PCMTD2 UBE2G2 USP16
WDR11 NPAT SUDS3 USP37 C1orf220 ETFDH RBM5 PIGM PDIA6 SREK1 BRCA1 GEN1 ADAM17 ARB2A USP34 EDRF1 INSIG2 RALGAPA2 TIA1 AIMP1 LOC400692 GUSB UPF2 ZNF721 IVNS1ABP
WDCP CLASP2 CLK2 ANKRD26 GNG3 NKTR ZNF37A RPE DISC1 PHF6 SPATC1L GOLGA4 SLC5A3 NCOA5 TSN BRD7 AGER KAT6B UBXN2B ZNF638 CSTF2T ARID4A GLDC CBR4 SHOC2
LRBA POLA1 RAPGEF2 SGO1 PHF10 RAB11A LINC00597 WDR43 DGCR8 SRSF7 DNAJC13 SNRPD1 NEMF CNOT10 RBM26 PAFAH1B2 PRDX3 IPO9 SPATA22 OBI1 EIF3A RGS8 CRIPAK ERCC3 ZNF182
CPA5 ZNF148 CCDC14 TRAPPC10 SENP7 PHF14 FBXO9 ST7-OT4 APC ZFYVE16 LOC148413 TBK1 TARDBP SCLT1 TMF1 IWS1 BDP1 CUL5 ANKRD40 NDUFA5 ZNF107 SND1-IT1 TRAPPC2 DCPH1 USP8
DNAH8 THUMPD2 BRWD1 WAC CRCP HOOK3 LOC100287015 RBM39 WDR4 TFDP1 TNKS2 USP24 UTP14C AKAP10 NMT1 ZSCAN16 OTUD4 SLC5A10 SRSF10 ILDR2 AGPAT5 DHX9 LARP4B RFXAP RBL1
UBE2J1 CNOT11 KMT2A SLC16A4 C14orf39 ATAD2B MSANTD2 ANAPC4 ZNF420 MTMR9 TRAPPC13 UBXN4 LUC7L IDE SMCHD1 UBE2Q1 CHD1L CNOT4 THAP1 RBBP9 HNRNPM LOC100506929 DHX15 POGZ SAP18
IKBKB LOC100506530 REV3L CAND1 NDUFS1 BBIP1 MTCH2 AKAP11 ZNF225 ADO ZDHHC21 KRABD4 ABHD8
